phosphoglucomutase activity
Escherichia coli K-12, Gene Ontology annotations

Catalysis of the reaction: alpha-D-glucose 1-phosphate = alpha-D-glucose 6-phosphate.

Identifier: GO:0004614
Parent terms: is a intramolecular phosphotransferase activity
Aspect: molecular function
Evidence codes: IBA biological aspect of ancestor; IDA direct assay; IEA electronic annotation; IMP mutant phenotype

Genes annotated directly (1):
- pgm (phosphoglucomutase): enables, IDA PMID:14216423; IMP PMID:4942754; IMP PMID:8083177; IEA; 1 more
